Gene set: polar body extrusion defective early emb WBPhenotype:0000777
Species: Caenorhabditis elegans
Database: WormEnrichr library RNAi Phenotypes WormBase 2018
Set type: genes associated with a phenotype

Genes (25):
fbxa-6, bir-1, unc-45, gsp-2, dpy-28, M03D4.4, dpy-26, K06A5.2, rack-1, cdc-25.1, zen-4, cdc-14, cpg-1, ani-1, npr-30, kel-8, chs-1, cpg-2, dhc-1, pes-7, cdk-1, air-2, C17G10.13, capg-1, syx-4
